Organism: Homo sapiens
Source: ChEA3 tissue library, heart
Content: genes co-expressed with the factor in samples of this tissue

Co-expressed genes (300):
HSFY3P, HDGFP1, LGR5, RP11-40A7.2, PSKH2, HAS2, CNTNAP2, HHIPL2, DISP3, RP11-746P2.3, SEMA3E, MSANTD3-TMEFF1, GRIK3, CXADRP3, RP11-244E17.1, RIMBP3C, RP11-478C6.6, GYPE, GYPB, PRTG, RP11-478C6.5, OR7E87P, AC008155.2, SAMD3, ADGRV1,
PREX1, CPLX2, STEAP1B, ZNF730, RP11-520B13.8, SYNDIG1L, C4orf50, CDK5R1, PLLP, RP11-101E3.5, NR0B1, CLVS2, AC005077.7, GRIN2B, H3C4, WNK3, RIPPLY1, ZIC3, FAR2P3, CTD-2060C23.1, AC005307.3, KCNK5, PROKR1, HNRNPA1, ZNF732,
SALL4, H2AC7, KEL, ZNF826P, PPM1H, DMBX1, GAD1, INSRR, PNPLA3, TIGD4, COL9A2, C5, NCAN, COL6A4P2, TBC1D3F, P3H2, DNA2, RASSF10, C1GALT1, TRPC5, CHST9, CRACD, ARID3C, COL25A1, TAF4B,
RPLP0, CTD-3233P19.8, TGIF1, BCAT1, TET1P1, AC000095.9, RP11-313J2.1, TACR3, C6orf118, ACVR2B, SNX25P1, HELLS, AKAP4, HMX3, GREB1L, SLC35F3, RAB39A, RP11-564D11.3, KIT, SYT14, ZIC5, GALNT12, FAM169A, DUSP4, PTPN13,
FDPSP8, PLPPR5, RP11-235G24.2, CTD-2561J22.2, LIN28A, CCDC138, ENTREP2, OTX2, RP11-423F24.3, LAMA1, PPAT, ZAP70, STC2, CCKBR, FZD5, HAUS1, IGFBP1, FZD7, AC078899.3, RP11-411B10.8, SLC5A3, LRRC9, ARL14EPL, CFAP276, CCK,
RPL15P4, RAD54B, TUBB7P, H2BC9, PALS2, ZNF286A, NIFKP6, CECR2, RAB3B, PROS2P, CTD-2228K2.1, EEF1G, HMX2, SKIL, LRIG3, SSX13P, C14orf39, PAPSS1, FGF2, EOMES, ZNF214, HSFX1, CTSV, GNAQP1, GCNT1,
SLC7A11, FOXO3B, MTAPP2, H1-3, SRY, IL1A, EPOP, RAB39B, AGGF1P1, KLF1, HOXB1, CDH24, HAPLN1, ISCA1P4, CTD-2561J22.1, CAPN13, TBR1, SCML2, PMPCAP1, E2F7, LRP1B, LGR4, RP11-77K12.1, CD177P1, GTF2IP4,
TRAV30, RP11-185N2.1, AK8, H4C6, AMER3, RPL4, VWA2, PLCH1, RP11-83M16.4, QTRT1P1, MSH6, TRIM71, TCF20, CEBPE, CCDC177, FANCB, PSTPIP2, TCEA1, RP11-463O9.1, ANXA1, PTPRZ1, IGKV1OR1-1, RXFP4, ROR2, TRPC7,
TBL1Y, ADAMTS20, HSPA5, FBN3, DSC2, RAB17, WDHD1, FANCI, NPM1, TGFBR1, DRD2, RP11-122L4.2, CLCN5, TRPA1, SOX11, POU4F3, EIF4E1B, GUCY2D, HMGCR, TEKT2, SPOCK3, LURAP1L, MAN2A1, RPS18, NUP205,
ZNF850, DSG2, FZD3, AC004231.7, MNX1, KCNA1, CELSR3, FANCD2, FGFR3, E2F5, ERVV-1, RUBCNL, RP11-1415C14.3, BANF1P2, TFAMP1, GDNF, ZNF681, SELENOI, ZNF285BP, RP5-1155K23.4, MEX3C, FTLP12, IPO5, BNIP3P17, CHD1L,
ASNSP1, LRRC71, SLC5A9, CTD-3199J23.6, ZNF525, RP11-831F12.3, HAUS6, RP11-1035H13.3, ZNF124, CTD-2542C24.2, RPL7P50, RP11-339B21.8, RIBC2, EPHA4, PRKDC, OR5AO1P, BNIP3P38, ZNF663P, BRIP1, EPHA6, NLGN4Y, RCN2, CRIPTOP7, RPS6, GDF15,
ZBBX, ODAD2, KRT19, PAX7, NEUROG1, RIT2, IARS1, RFX3, SLC16A9, DCP2, VMA21, CTC-260E6.12, MSC, DBF4, KRT8P29, TCP11X1, AC069513.1, GPRIN2, VIL1, GCKR, ETNK1, FAM89A, XKRX, VAX1, AC105342.1

Transcription factor: TAL2 (TAL bHLH transcription factor 2)
